Disease: hypochondroplasia
Species: Caenorhabditis elegans
Database: Alliance of Genome Resources disease annotations
Description: An osteochondrodysplasia that has material basis in mutation in the FGFR3 gene which affects ossification of cartilage and results in short limb dwarfism.
Identifier: DOID:0080041
Synonyms: HCH; hypochondrodysplasia
Parent terms: is a autosomal dominant disease; is a osteochondrodysplasia; is a Congenital Limb Deformities; is a Lordosis; is a Dwarfism
Evidence codes: IEA electronic annotation

Associated genes (1):
- egl-15 (Myoblast growth factor receptor egl-15;receptor protein-tyrosine kinase): implicated via orthology, IEA based on FGFR3 (Hsa), Fgfr3 (Mmu)
